GO term: glutamate synthase activity
Species: Pseudomonas aeruginosa PAO1
Database: Gene Ontology annotations
Description: Catalysis of the formation of L-glutamine and 2-oxoglutarate from L-glutamate, using NADH, NADPH or ferredoxin as hydrogen acceptors.
Identifier: GO:0015930
Parent terms: is a oxidoreductase activity, acting on the CH-NH2 group of donors
Child terms with annotated genes: glutamate synthase (NADPH) activity (1)
Aspect: molecular function
Evidence codes: IBA biological aspect of ancestor; IEA electronic annotation

Genes annotated directly (2):
- gltB (glutamate synthase subunit alpha): enables, IEA; IBA
- PA3602 (hypothetical protein): enables, IEA; IBA
